interleukin-18 receptor complex (GO:0045092)
Homo sapiens, miEAA, GO Annotations indirect mature

microRNAs (3):
- hsa-miR-124-3p
- hsa-miR-4677-3p
- hsa-miR-8485
